# 46,XY sex reversal 4

Organism: Rattus norvegicus
Source: Rat Genome Database disease ontology annotations
Evidence codes: ISO sequence orthology

A 46 XY sex reversal characterized by an XY karyotype, phenotypically female genitalia and failure to develop secondary sexual characteristics at puberty including menstruation but with the absence of other features of the chromosome 9p deletion syndrome that has material basis in heterozygous deletion of a region on chromosome 9p.

Genes annotated directly (1):
- Dmrt1 (doublesex and mab-3 related transcription factor 1): ISO from ClinVar PMID:25741868

Identifier: DOID:0111771
Synonyms: chromosome 9p24.3 deletion syndrome; complete or partial 46,XY gonadal dysgenesis with 9p24.3 deletion; SRXY4
Parent terms: is a chromosomal deletion syndrome; is a 46,XY complete gonadal dysgenesis
